# imaginal disc-derived wing expansion

Organism: Drosophila melanogaster
Source: Gene Ontology annotations
Aspect: biological process
Evidence codes: IMP mutant phenotype

The process of expanding or inflating the folded imaginal disc-derived pupal wing, and the adhering of the dorsal and ventral surfaces, to form the mature adult wing.

Genes annotated directly (8):
- disco-r (disco-related): involved in, IMP PMID:11504926; IMP PMID:16962574
- arm (armadillo): involved in, IMP PMID:16962574
- Spn88Ea (Serpin 88Ea): involved in, IMP PMID:18956323
- Timp (Tissue inhibitor of metalloproteases): involved in, IMP PMID:16962574
- Zyx (Zyxin): involved in, IMP PMID:20648572
- Hr51 (Hormone receptor 51): involved in, IMP PMID:19097190
- alphaSnap (alpha Soluble NSF attachment protein): involved in, IMP PMID:15102912
- pygo (pygopus): involved in, IMP PMID:16962574

Identifier: GO:0048526
Synonyms: wing expansion; wing inflation
Parent terms: is a developmental growth involved in morphogenesis; part of imaginal disc-derived wing morphogenesis
